# MARGETUXIMAB-CMKB

Organism: Homo sapiens
Source: DGIdb

Targets (5):
- ERBB2 (erb-b2 receptor tyrosine kinase 2): inhibitor; CIViC, ChEMBL, PharmGKB, TTD, TdgClinicalTrial
- ERBB3 (erb-b2 receptor tyrosine kinase 3): inhibitor; ClearityFoundationClinicalTrial
- FCGR2A (Fc gamma receptor IIa): PharmGKB
- FCGR2B (Fc gamma receptor IIb): PharmGKB
- FCGR3A (Fc gamma receptor IIIa): PharmGKB
